Organism: Homo sapiens
Source: ChEA3 tissue library, retina
Content: genes co-expressed with the factor in samples of this tissue

Co-expressed genes (300):
SHB, AC018755.16, MAN2B1, DGCR2, CDC42EP1, LAMB2, BCAR1, SLC38A10, SDF4, MEGF8, LRFN3, NECTIN2, CHPF, PIK3R2, ARSA, SLC12A4, EFEMP2, PLXNB3, YIPF2, ORAI3, SCAMP2, CYB5R3, FAM234A, PRKCSH, LRP10,
IDUA, DAG1, PLXNB2, PLPPR2, PIGT, NINJ1, SMPD1, TM9SF1, PGAP6, NUCB1, P4HB, COMT, INF2, MMP15, KIAA2013, ZDHHC1, SLC35C1, CD81, RNPEPL1, TBC1D2B, ATG2A, CIC, NEK6, TMEM115, PLCD3,
CCDC106, BCAM, TMEM184B, DMRTA1, GBA1, ZNF628, GAA, MAP1S, SLC38A12, GBGT1, RAB5C, SNX33, BCKDK, GIT1, ZBTB47, JMJD8, INPPL1, GRN, ZNF503, AKT1S1, PIGQ, FZD2, SF3A2, PDGFRB, GPAA1,
TTYH3, ALDH1A3, ABCC1, NCOR2, VASN, MTSS2, ARHGAP1, ZNF579, FCGRT, MAPK7, CD276, CTSD, JOSD2, CASTOR1, COL18A1, PPIB, NFIX, NACC2, GLMP, TMUB1, LTBP3, LMAN2, TNS3, MOGS, AHDC1,
C17orf100, KCTD11, VKORC1, NAGLU, SSH3, HDAC10, TMEM214, SLC25A1, MAN2B2, SLC39A13, SELENON, DVL3, GLB1, SKI, WNT9A, CTF1, AP2A1, SCAF1, NCKAP5L, B3GALT6, RNF224, NHERF1, EPS8L2, SIX5, SH3GL1,
CASKIN2, RFX1, UNC93B1, TMED9, B4GALT7, CAP2, RELA, AP2M1, WIZ, ALG12, SRC, LOXL1, MXD4, FZD6, TGFB1, XKR8, SLC35E4, NMB, BOK, GPC1, ADAMTSL4, PGLS, NME4, LAYN, HSPG2,
DPP7, ULK1, AGRN, FGFRL1, GALNT10, ASPHD1, CPTP, ISOC2, SCARF2, SLC10A3, ABCD1, LMF2, PCSK4, TRPC4, MED15, SCAMP4, SLC67A1, WDR24, GRAMD1A, TMEM129, TMEM102, BSG, CLPTM1, RARA, OBSL1,
SPNS1, SYNGR2, WBP1L, FAAP20, PLOD1, SLC33A2, LGALS3BP, MVB12A, ZNF524, ERBB2, PTPN1, SHISA4, B4GALT1, DDOST, ATP13A1, BMP4, ARAP1, SPATA20, ARHGAP23, TMEM150A, RNH1, TLCD3A, FAM174C, TMEM121, BCR,
PPP6R1, FZD1, SPNS2, CADM4, ASB6, GIPC1, GLRB, SGSH, BMP1, ERF, PTPN23, UBXN6, SEMA3B, CRTAP, P3H3, PGM5, SLC9A1, HOMER3, ANTXR1, RARRES2, POFUT2, PAK4, PAM, FBXL9P, GYS1,
KLHL21, MIB2, SLC25A39, ABHD4, FHIP2B, DOK7, ERCC2, HEXA, CHST14, COL8A1, RFNG, ZNF185, MED25, TIMP2, PI4K2A, TMEM259, ANAPC2, MICALL1, TBC1D10B, NFE2L1, PKN1, PLD3, ABHD17A, SPNS3, ZNF358,
TADA3, CHID1, SPHK2, HPS1, PSKH1, MROH1, CTDSP1, PLXND1, RAI1, PTPA, ADAM15, NPAS1, EDEM2, PCNX3, DAP, RNF208, PLEKHA2, DNASE1L1, CNPY3, CTSH, CHPF2, PDK2, MAN1B1, PEX6, SEPTIN9,
TRIP6, NEURL2, YIF1A, SSNA1, SYDE1, ANXA11, ALDH4A1, CA9, GAMT, MGAT4B, TRMT2A, BACE2, PEX11G, STRN4, GALK1, CRAT, CERS2, MSRB1, SURF4, B3GNT9, PPARD, BAHD1, HLA-A, NHSL3, MBD3

Transcription factor: GLIS2 (GLIS family zinc finger 2)
